Phenotype: egg operculum
Species: Drosophila melanogaster
Database: FlyBase phenotype annotations (phenotypic class, or the anatomical structure affected)
Description: Specialization of the chorion in the dorsal/anterior of the eggshell. Hatching occurs by splitting of the eggshell around the edge of the operculum, opening a hatch through which the larva can crawl.
Identifier: FBbt:00000045
Parent terms: is a chorionic specialization

Genes whose perturbation gives this phenotype (17):
- aos (argos): aos<hs.PSa> (ectopic) PMID:10570469; aos<hs.PSa> PMID:10570469
- slmb (supernumerary limbs): slmb<unspecified> (somatic clone) PMID:15857915
- sog (short gastrulation): sog<U2> (maternal effect, somatic clone) PMID:16781701
- grk (gurken): grk<4> PMID:3107840; grk<1> PMID:3107840; grk<3> PMID:3107840; 1 more
- mirr (mirror): mirr<6D1> PMID:10742112; mirr<e48> PMID:10742112
- bun (bunched): bun<rI043> PMID:10648233
- Ppcs (Phosphopantothenoylcysteine synthetase): Ppcs<1> (maternal effect); Ppcs<1> (maternal effect) PMID:18759961
- Snoo (Sno oncogene): Snoo<174> PMID:17507396
- puc (puckered): puc<A251.1F3> (maternal effect, somatic clone) PMID:11311164
- Med (Medea): Med<13> (maternal effect, somatic clone) PMID:17507396
- dpp (decapentaplegic): dpp<BP.hs> PMID:8625842; dpp<e87> (heat sensitive) PMID:8625842; dpp<hr56> (heat sensitive) PMID:8625842
- br (broad): br<CJ89> (somatic clone) PMID:16707253
- Hrb27C (Heterogeneous nuclear ribonucleoprotein at 27C): Hrb27C<rF680> (germline clone) PMID:15056611; Hrb27C<k02814> (germline clone) PMID:15056611
- brk (brinker): brk<3M> (somatic clone) PMID:24086079; brk<Δ3RCM> (somatic clone) PMID:24086079; brk<CA54> (somatic clone) PMID:16707253; 3 more
- Gprk2 (G protein-coupled receptor kinase 2): Gprk2<06936> PMID:9217001
- tld (tolloid): tld<unspecified> (maternal effect, somatic clone) PMID:16781701
- mago (mago nashi): mago<1> PMID:9210377
